Organism: Escherichia coli K-12
Source: Gene Ontology annotations
Aspect: molecular function
Evidence codes: NAS non-traceable author statement

Complexes and other annotated entities (1):
- Glucitol/sorbitol enzyme II complex: enables, NAS PMID:1100608

GO term: sorbitol transmembrane transporter activity
Enables the transfer of sorbitol from one side of a membrane to the other. Sorbitol, also known as glucitol, is the hexitol derived by the reduction of the aldehyde group of glucose.
Identifier: GO:0015576
Synonyms: glucitol permease activity; glucitol transporter activity; sorbitol permease activity
Parent terms: is a carbohydrate transmembrane transporter activity; is a polyol transmembrane transporter activity; is a active transmembrane transporter activity
